# CXXC4 (CXXC finger protein 4)

Organism: Homo sapiens
Source: ChEA3 tissue library, osteoblast
Content: genes co-expressed with the factor in samples of this tissue

Co-expressed genes (300):
IGLV2-5, PRR23A, SERPINB10, RP11-549A6.1, RTL4, SMARCE1P3, SLCO1B1, TMSB15A, CFAP141, RP11-62C3.10, CH17-124M20.1, GNA15, RPS23P1, SERPINA2, OR7C2, SNX18P14, FEM1AP3, UGT1A10, C2orf78, CLEC2A, FAM184A, CTD-2014B16.1, RP11-241F15.1, PRAMEF8, RP11-98P2.1,
SUMO2P17, GUCA2B, FOXO1B, MTCYBP29, OLFM3, HMX2, CLK3P2, CTB-25J19.1, TCN1, RP11-263C16.2, BCL9P1, RPA2P2, MYT1, MTCO2P31, FRG2IP, OR4C7P, RP11-3K16.1, RP11-639F1.2, MARK2P5, INSM2, RP11-158I3.1, RPL21P135, AF228730.5, BCRP6, DHFRP2,
DUXAP3, KRT18P43, RP11-104D21.2, RP11-191L9.5, RP11-399L7.3, RP11-463J7.3, RP11-488I4.2, RP11-507F16.1, RPSAP65, TRAPPC2P7, TRBV7-7, AC009892.2, AC079907.1, AC138623.1, CTB-49A3.1, FLT1P1, HMGN2P22, LOC401913, MED13P1, MTND1P17, OR4A21P, RBMY1F, RHAG, RP11-10F11.3, RP11-12N13.2,
RP11-368M16.8, RP11-393B14.2, RP11-424I3.1, RP11-812E19.13, RPL12P5, ELOCP12, ELOCP6, VN1R65P, SOX14, ZNF965P, RP11-630H24.3, GOLGA5P1, TRAJ16, RP11-515C16.1, UGT2B28, CYP4F44P, RP11-107P7.6, OSBPL9P4, RP11-496B10.1, RP11-321E2.8, RP11-321E2.9, TRAJ42, OR51A8P, MTCO3P20, OR4C48P,
ATP23, FAM30B, RNF19BPY, RPS23P6, TMPRSS11E, LRRC26, IGHV1-3, AC009541.1, RP11-345F18.1, UBE2WP1, ADAM2, CTB-70D19.1, OR7A15P, RAB28P1, OR2W5, OR4A5, RP11-427E4.1, SSX2, RBMY1J, CTD-2396E7.7, LL22NC03-88E1.17, RP11-358D17.1, GU182352.1, OR6C64P, RP1-101K10.4,
IGLV6-57, RP11-759A9.2, RP11-134L4.2, SIGLEC22P, RP11-229C3.4, GSG1L2, PRSS29P, RP5-1055C14.6, OR5M13P, AC055733.1, RP5-1128N12.2, RP11-404F10.5, CETN1, KRT126P, LGALS4, AC004022.8, KRTAP4-4, OR7E145P, TEX47, AC006326.3, CRYBA1, OR4F15, RP11-247I13.6, AC073476.1, TRIM43B,
RP11-432M8.9, RP11-1016B18.1, LGALS7, KRTAP10-12, ZNF648, CEACAMP9, RP11-580P21.1, RP11-210H10__A.1, PKP4P1, POTEM, FAM24A, RP11-521C20.1, TEX13D, RP11-123C21.1, DNAJB5P1, RP1-249H1.3, DEFB105A, DEFB118, TUBB8P4, CTD-2037K23.1, CMC4, FTH1P19, RP11-633G11.1, CKS1BP7, CTD-2062F14.2,
RP11-662I13.1, RP11-38C17.1, UGT2B27P, SMIM1, PNLIPRP2, GPR149, RP11-169D4.3, MEIG1, RP11-690D19.1, OR1E3, RP11-693I21.1, RPL19P18, APOC3, PAX6, DEFB4B, PRAP1, OR2AK2, OR1D3P, AMMECR1LP1, RP11-218F4.2, KRTAP10-2, RP11-508N22.6, GSTA9P, RP11-583F24.3, IL23R,
MTATP6P9, RP11-716D19.1, IL22RA2, RP11-476I15.6, IGHD, C7orf33, BORCS7-ASMT, OR10Y1P, HBA1, ACTR3BP2, TCEAL5, OR2T35, OTOS, LUZP6, CALHM6, MRPL15P1, LCE1E, REM2, RPL23AP36, RPS27P15, RP3-375P9.2, LHX3, LYZL2, CICP11, SEMG2,
RP3-344J20.3, AC010412.1, AC022405.1, MLIP, SNX18P23, GNGT2, PRR23C, RP11-83J16.1, RP11-603J24.7, IGLVIV-66-1, DNAAF2, SATL1, HNRNPH1P2, RPL32P29, IGLV2-23, U82671.8, MED30, BNIP3P27, RPL7P61, B3GALT1, RP11-10G12.1, AC138517.5, KCNJ16, AC007969.5, SLC9C2,
MSMB, HMGN2P31, CTD-2651C21.3, ZNF101P1, TARM1, TOPAZ1, OR1I1, ATP5MC1P4, SYCE1L, GC, SLC22A10, RPS3AP47, SS18L2, RP11-134E15.2, WNT10A, RP11-270C12.3, RP11-3L10.3, CLDND2, GAPDHP51, LMX1A, TAAR4P, LCE1C, OTOL1, NPM1P30, AC006335.11,
RIDA, H4C15, RP1-296G17.3, C19orf81, C1orf53, CCK, RPL7P1, OR7E156P, OPRPN, RP5-1107A17.2, PRYP3, RP11-734J24.1, RP1-190J20.2, RP4-539M6.18, DYNLT2B, ETF1P3, OTOP2, RP11-33I11.3, RLN2, KRT18P50, TMEM52, LMOD3, COA6, RP11-398J16.1, EID2B
